lipid phosphatase activity
Homo sapiens, Harmonizome dataset GO Molecular Function Annotations 2023

Catalysis of the reaction: a phospholipid + H2O = a lipid + phosphate. (Gene Ontology, GO_0042577)

Link: http://amigo.geneontology.org/amigo/term/GO:0042577
Set type: molecular function
Association: gene-molecular function associations from curated gene annotations
Measurement: association by literature curation

Genes (14):
- EPHX2 (epoxide hydrolase 2)
- INPP5K (inositol polyphosphate-5-phosphatase K)
- PLPP1 (phospholipid phosphatase 1)
- PLPP2 (phospholipid phosphatase 2)
- PLPP3 (phospholipid phosphatase 3)
- PLPP6 (phospholipid phosphatase 6)
- PLPP7 (phospholipid phosphatase 7 (inactive))
- PLPPR1 (phospholipid phosphatase related 1)
- PLPPR2 (phospholipid phosphatase related 2)
- PLPPR3 (phospholipid phosphatase related 3)
- PLPPR4 (phospholipid phosphatase related 4)
- PLPPR5 (phospholipid phosphatase related 5)
- SGPP1 (sphingosine-1-phosphate phosphatase 1)
- SGPP2 (sphingosine-1-phosphate phosphatase 2)
